Organism: Homo sapiens
Source: Enrichr library Jensen TISSUES
Set type: genes or proteins expressed in a tissue or cell type
Resource: http://tissues.jensenlab.org/

Genes (10):
- ATP4A (ATPase H+/K+ transporting subunit alpha)
- ARL6IP4 (ARF like GTPase 6 interacting protein 4)
- CDKN2A (cyclin dependent kinase inhibitor 2A)
- SERPINB3 (serpin family B member 3)
- ATP12A (ATPase H+/K+ transporting non-gastric alpha2 subunit)
- TP53 (tumor protein p53)
- CD6 (CD6 molecule)
- MMP8 (matrix metallopeptidase 8)
- SLC22A4 (solute carrier family 22 member 4)
- ING3 (inhibitor of growth family member 3)

Gene set: Hypopharynx
